Set: Symphalangism brachydactyly
Species: Homo sapiens
Database: Enrichr library Rare Diseases GeneRIF Gene Lists
Set type: genes associated with a disease
Resource: https://www.ncbi.nlm.nih.gov/gene/about-generif

Genes (9):
ROR2 BMPR1B NOG GDF5 TWIST1 YY1AP1 HOXD13 RAB23 IHH
